Organism: Homo sapiens
Source: miEAA, NPInter mature

microRNAs (90):
hsa-miR-101-3p, hsa-miR-1178-3p, hsa-miR-1183, hsa-miR-1228-3p, hsa-miR-1243, hsa-miR-1253, hsa-miR-1257, hsa-miR-1267, hsa-miR-1283, hsa-miR-129-2-3p, hsa-miR-130a-3p, hsa-miR-132-3p, hsa-miR-133a-3p, hsa-miR-133b, hsa-miR-134-5p, hsa-miR-136-3p, hsa-miR-138-2-3p, hsa-miR-141-3p, hsa-miR-148b-3p, hsa-miR-183-3p, hsa-miR-200a-3p, hsa-miR-2054, hsa-miR-20b-3p, hsa-miR-21-3p, hsa-miR-212-3p,
hsa-miR-219a-2-3p, hsa-miR-224-3p, hsa-miR-23a-3p, hsa-miR-23b-3p, hsa-miR-23c, hsa-miR-26a-1-3p, hsa-miR-26a-2-3p, hsa-miR-28-3p, hsa-miR-3118, hsa-miR-3120-3p, hsa-miR-3136-5p, hsa-miR-3149, hsa-miR-3168, hsa-miR-328-3p, hsa-miR-338-3p, hsa-miR-33a-3p, hsa-miR-342-3p, hsa-miR-34c-3p, hsa-miR-362-3p, hsa-miR-369-3p, hsa-miR-370-3p, hsa-miR-374a-3p, hsa-miR-374b-3p, hsa-miR-377-3p, hsa-miR-382-3p,
hsa-miR-409-3p, hsa-miR-410-3p, hsa-miR-4269, hsa-miR-4289, hsa-miR-4297, hsa-miR-4307, hsa-miR-4311, hsa-miR-4325, hsa-miR-489-3p, hsa-miR-494-3p, hsa-miR-499a-3p, hsa-miR-500b-5p, hsa-miR-501-3p, hsa-miR-517-5p, hsa-miR-517b-3p, hsa-miR-517c-3p, hsa-miR-520d-3p, hsa-miR-524-3p, hsa-miR-532-3p, hsa-miR-539-5p, hsa-miR-548a-5p, hsa-miR-548b-3p, hsa-miR-548c-3p, hsa-miR-548d-3p, hsa-miR-548g-3p,
hsa-miR-548h-5p, hsa-miR-548w, hsa-miR-568, hsa-miR-569, hsa-miR-584-5p, hsa-miR-590-3p, hsa-miR-609, hsa-miR-616-3p, hsa-miR-618, hsa-miR-641, hsa-miR-675-3p, hsa-miR-744-3p, hsa-miR-769-3p, hsa-miR-888-3p, hsa-miR-943

microRNA set: DNAJC6
